microRNA set: Pgrmc1
Species: Mus musculus
Database: miEAA, miRTarBase mature

microRNAs (6):
- mmu-let-7b-5p
- mmu-miR-124-3p
- mmu-miR-758-3p
- mmu-miR-223-3p
- mmu-miR-9-5p
- mmu-miR-362-5p
